Organism: Macaca mulatta
Source: Gene Ontology annotations
Aspect: biological process
Evidence codes: IBA biological aspect of ancestor; IEA electronic annotation

Genes annotated directly (3):
- B3GAT1 (beta-1,3-glucuronyltransferase 1): involved in, IBA
- B3GAT3 (beta-1,3-glucuronyltransferase 3): involved in, IBA
- B3GAT2 (beta-1,3-glucuronyltransferase 2): involved in, IBA

Genes annotated directly: involved in, IBA; IEA (4):
- CS (citrate synthase)
- PGGHG (protein-glucosylgalactosylhydroxylysine glucosidase)
- LOC713027 (pancreatic alpha-amylase)
- SIAE (sialic acid acetylesterase)

Genes annotated directly: involved in, IEA (131):
LCTL, MAN1B1, FBP2, HK2, AMY2B, HEXD, ST6GAL2, CHI3L2, GANAB, PYGB, FUCA2, B4GALT4, GLB1L, MAN2A1, LANCL1, HEXB, GK, LOC703284, PYGL, GALM, MPI, PGM2L1, B4GALT6, YDJC, TREH,
MYORG, GPD1, GNPDA2, EDEM1, CHIA, RALGDS, TKFC, ADPGK, B4GALT1, CHIT1, HK1, GLA, KL, HKDC1, CHST4, GNPDA1, MAN2B1, PGM2, XYLB, GUSBA, TALDO1, SPAM1, HEXA, CHST2, LANCL3,
GLT6D1, MAN1A1, GALK2, PARG, MGAM, GLB1L3, KLB, PYGM, LOC722582, EDEM2, LANCL2, CHST6, FUT1, IDNK, MANBA, CHI3L1, GBE1, GLB1L2, HYAL4, HYAL1, GFPT2, PGLS, OVGP1, PGM3, A3GALT2,
PHKA2, CHST3, SLC3A1, CASD1, MAN1A2, HYAL2, FBP1, MOGS, FGGY, MAN2B2, PHKB, GLB1, NPL, A0A1D5RJU6, GCK, GFPT1, CHID1, GANC, CHST7, RENBP, GAA, PHKA1, GBA3, GBA2, SLC3A2,
MAN2A2, NAGA, B4GALT5, LOC705001, SHPK, FUCA1, MAN1C1, GK2, A0A5F7ZUL7, CTBS, H6PD, CHST1, GPD1L, LCT, ABO, SPATA20, IDUA, A0A5F8A479, A0A5F8ATV9, B4GALT3, B4GALT7, HK3, B4GALT2, MGAM2, MAN2C1,
SI, GK5, HYAL3, AGL, GCKR, EDEM3

Genes annotated directly: involved in, IEA; IBA (4):
LOC114669773, PGM1, PGM5, RPE

Further genes annotated to more specific terms (158):
G6PC2, CHST8, GABARAPL1, PHKG2, B3GALNT1, NEU4, ST6GALNAC3, PPARGC1A, CHST9, ALDOC, A0A5F7ZJX0, HAS2, FUT7, PKM, CHST10, LOC710798, MGAT2, FUT9, RBP4, ST6GALNAC1, EXT2, SLC25A13, NEU1, CHST11, DHDH,
B3GALT1, EXT1, GPI, LOC704249, GYG1, PKLR, PRKAG2, SORD, COQ2, LALBA, NEU2, G6PC1, GYS2, FCSK, ENO4, ATG2B, ENO3, BPGM, ST3GAL4, TFAP2B, EMILIN1, NHLRC1, CHST14, RB1CC1, FBN2,
GALK1, BRAT1, G6PD, OTOGL, WIPI1, ACADM, CHST15, ENO2, RPIA, GSK3B, SLC37A4, FBN1, OAS1, ST3GAL2, GDPD2, APOD, LOC696959, NUDT5, GDPD5, COQ3, MDH2, G6PC3, NANS, ALDOA, UGP2,
IL11RA, GOT1, ATG2A, ATG12, UXS1, PFKFB2, GDPD4, PARP6, LOC694593, ADIPOQ, PGAM1, ALDOB, OTOG, HAS1, ST6GALNAC5, GSTO1, PC, PFKP, NR1D1, PGK1, CHST13, WDR45B, PPP1R3C, HAS3, ST8SIA5,
GAPDH, F6UJ19, ENOSF1, PFKL, CRTC2, GALT, PCK2, RBKS, PGP, SLC25A11, FUOM, GDPD3, PMM1, GNPTG, ST6GALNAC4, HSD17B14, ST8SIA1, PHKG1, GDE1, UCP2, ANGPTL3, ST8SIA3, ST8SIA2, KCNQ1, ST6GALNAC6,
GYS1, ENO1, PCK1, RGN, LRP5, MPDU1, pgi, PMM2, AKR1B1, GNPTAB, CRY1, GPCPD1, NEU3, PGK2, GDPD1, LOC714548, KHK, ATG3, PFKM, A0A5F8A7H3, CHST12, GSTO2, GDPGP1, A0A1D5R147, GYG2,
ST8SIA4, EPM2A, WIPI2, DCXR, GALE, GAPDHS, PGAM2, TPI1

GO term: carbohydrate metabolic process
The chemical reactions and pathways involving carbohydrates, any of a group of organic compounds based of the general formula Cx(H2O)y.
Identifier: GO:0005975
Synonyms: carbohydrate metabolism
Parent terms: is a primary metabolic process
Child terms with annotated genes: polysaccharide metabolic process (40); monosaccharide metabolic process (97); hexitol metabolic process (2); glycerol metabolic process (18); oligosaccharide metabolic process (40); carbohydrate biosynthetic process (78); carbohydrate catabolic process (92); pentitol metabolic process (1); D-gluconate metabolic process (1); carbohydrate phosphorylation (10)
